# Tumor cells, Biliary

Organism: Mus musculus
Source: singleCellBase
Tissue: Biliary

Markers, PMID 31080135 (4):
Epcam, Krt19, Spp1, Cldn3

Papers: YAP, but Not RSPO-LGR4/5, Signaling in Biliary Epithelial Cells Promotes a Ductular Reaction in Response to Liver Injury
